Organism: Homo sapiens
Source: Enrichr library lncHUB lncRNA Co-Expression
Set type: genes whose expression correlates most with the named gene across public RNA-seq samples
Resource: https://amp.pharm.mssm.edu/lnchub/

Genes (100):
AGAP4 AGAP6 ANKRD10 ANKS3 ANKZF1 APBB3 ARGLU1 C19orf18 CCDC122 CCDC14 CCNL2 CCNT2 CDK10 CDK3 CDK5RAP3 CENATAC CFAP44 CFAP70 CLHC1 CLK1 COA5 DALRD3 DPH7 DYNLT2 EME2
ERMARD FAM156A FAM156B FSIP2 GOLGA6L4 GOLGA6L9 GTF2IRD2 ING5 INTU IP6K2 KAT2A KHDC4 LUC7L MAN2C1 MATCAP1 METAP1D MSANTD2 MTERF2 MZF1 N4BP2L2 NEIL1 NPIPA2 NPIPA3 NPIPA5 NPIPA7
NPIPA8 NPIPA9 NPIPB15 ORMDL1 PABPN1 PCGF3 PILRB PJVK PLA2G6 PLAC8L1 PLCB4 PNKP PRPF39 PTOV1 QTRT1 RBM39 RPAIN RSRP1 RWDD3 SAFB2 SH2B1 SLC25A27 SMIM8 SNRNP70 SRSF6
STK36 TBC1D3E TIA1 TIGD1 TRA2A TRIM52 TTC32 UPF3A WDR27 ZMYM2 ZNF133 ZNF140 ZNF177 ZNF195 ZNF224 ZNF226 ZNF337 ZNF419 ZNF513 ZNF559-ZNF177 ZNF577 ZNF692 ZNF789 ZNF83 ZNF84

Gene set: FSIP2-AS2
